Organism: Homo sapiens
Source: ChEA3 tissue library, adipose
Content: genes co-expressed with the factor in samples of this tissue

Co-expressed genes (300):
CDH5, ESAM, MMRN2, ICAM2, SOX7, CLEC14A, PDGFB, GIMAP8, BCL6B, GPIHBP1, CD300LG, SPNS2, SNN, AIF1L, DIPK2B, GIMAP6, APOL3, CA4, TM4SF18, ECSCR, S1PR1, APLNR, RAMP3, NDRG2, TNFSF10,
IL3RA, ARHGEF15, C1orf115, RAMP2, ROBO4, HLA-E, TSPAN15, CYYR1, EMCN, KL, CD34, MYCT1, CD40, JAM2, EFNA1, MEOX2, FLI1, MT-ND2, GPRC5B, HSPA12B, COX4I2, CAPN11, GIMAP1, SLC60A1, MT-CO1,
MFNG, TCIM, POPDC2, CCM2L, CPNE2, CBX7, PLVAP, GNG11, FBXW4, SH2D3C, HEY1, RBP7, RGL2, RAPGEF3, CLIC2, ALS2CL, GJA4, ARAP3, BTNL9, MAOB, MCAM, MT-ND4, AVPR2, MT-ATP6, PKP1,
ADCY4, FOXO4, ADGRL4, MT-CO3, TINAGL1, NOTCH4, PDE2A, ANKRD29, SCARF1, CALB2, MT-ND6, AQP1, PECAM1, ALDH2, CRYAB, GIMAP5, MT-ND1, CCL14, GIPC3, PLAAT3, TDRD10, ERG, POU6F1, SCN4B, TIE1,
TSPAN18, PKN3, ADGRF5, ITPKB, TMIE, LDB2, TRARG1, LPAR6, VEGFB, LMO2, LGALS3, HLA-F, PCDH12, PARM1, TMEM37, SLC29A1, ACKR1, ITM2A, ABLIM3, RGCC, WNT11, SHE, HOXB3, PDE9A, ADPRH,
ADGRG1, SUN1, TEK, GIMAP7, INPP5K, A2M, DMTN, ECRG4, LRRC55, GPR160, FGD5, PRKCD, RASIP1, SV2B, NEURL1B, TNFSF12, ASPRV1, CLEC1A, GDPD3, CTNNBIP1, HSD17B13, STAT5B, CMTM8, MT-CO2, RASL12,
TNN, MT-ND3, C20orf202, SPARCL1, CD74, MGLL, ITGB1BP1, TNFRSF8, EPHX2, MBD2, N4BP2L1, TNIP1, TMEM273, DHRS12, FLOT1, HLA-DPB1, LHX6, PYGL, ARHGAP27, MT-CYB, VIP, ENTREP1, PPP1R1A, USHBP1, TMEM50B,
PTPN18, AFDN, ELMOD3, RNF130, CNPPD1, NOSTRIN, SH3GL1P3, GNAL, CCDC178, TRIB2, MAN2A2, RASSF10, CAT, ANO1, SLC25A28, CHKB, TAL1, HHEX, AC255361.1, EPAS1, CALM1, DUSP22, PTPRN2, PRKCH, CTDSP1,
PPP1R13B, LFNG, NRN1, CTB-167G5.7, DOC2B, PNMA8B, TMEM109, C6orf141, EIF4E3, CTD-2224J9.8, SCNN1B, KCNIP2, TCF15, RALGDS, GATA3, TMEM163, NMNAT3, CBLN1, AQP7, MYLIP, ADCY6, INHBB, ZBTB46, HSPB6, PALMD,
ANXA11, TAMALIN, KDR, TMEM150C, MMEL1, FP325317.1, KANK3, RBM17, LYRM9, GIMAP4, CRYGS, NEK3, HEPN1, MGST2, CRY2, CYP26B1, CRHBP, KAT2A, BTBD6, CD93, TMEM140, AC132008.1, TRIP10, ASPNAT, OLFM1,
NIPSNAP3B, DCST2, BCL2L2, SYNPO, CTSH, IRX6, ARHGEF7, FLT1, HSPB7, ADRA2A, POU2AF3, RIPK3, IKBKB, VIPR1, GDPD5, TSPAN12, AMY2B, TMEM132C, CLU, ANKRD10, UPF3A, RGS5, DAB2IP, PRKD2, HLA-DPA1,
ANXA3, GPC3, EZH1, HVCN1, EPHX1, SBDS, OR2S1P, AIFM2, REM1, MMP28, LEP, ARRDC2, PYROXD2, CCDC85A, SELENOW, RBM6, ZNF204P, ZNF706, MTMR9LP, FAM107A, IFNGR1, PRPF3, EPB41L1, ITIH5, ANGPTL2

Transcription factor: MEOX1 (mesenchyme homeobox 1)
